Organism: Rattus norvegicus
Source: miEAA, miRWalk Pathways mature

microRNAs (1):
rno-miR-290

microRNA set: P05730 Endogenous cannabinoid signaling
